# Phosphoenolpyruvate carboxykinase deficiency ORPHA:2880

Organism: Homo sapiens
Source: Enrichr library Orphanet Augmented 2021
Set type: genes associated with a disease
Resource: http://www.orphadata.org/

Genes (102):
A1CF, ABCC6P1, ABCG5, ABCG8, ACY1, ADGRG7, ADH6, AFM, AGXT, AGXT2, AKR7A3, ALDOB, AMBP, ANG, APOA1, APOA4, APOA5, APOB, APOC3, APOH, ASL, C3orf85, C8A, C8B, C8G,
CCL15, CDHR5, CES2, CFHR2, CIDEC, CLRN3, CREB3L3, CYP2C18, CYP2C19, CYP3A4, CYP4F2, DDC, EHHADH, ENPP7, ENTPD5, EXOC3L4, F11, F13B, F9, FABP1, FGA, FOXA3, G6PC1, GBA3, GC,
GLOD5, GUCA2B, HAO2, HMGCS2, HNF1A, HNF4A, KNG1, LGALS4, MBL2, MLXIPL, MOGAT2, MTND4P20, NAT2, NR0B2, NR1H4, NR1I2, OIT3, OTC, PCK1, PCK2, PKLR, PLA2G12B, PLA2G2A, PRAP1, PRODH2,
RNF186, SERPINA11, SERPINA4, SERPINA6, SERPINA7, SGK2, SLC17A1, SLC17A2, SLC17A4, SLC25A47, SLC28A1, SLC2A2, SLC39A5, SMLR1, TM4SF4, TM4SF5, TMEM82, TRIM15, UGT1A3, UGT1A4, UGT1A9, UGT2A3, UGT2B10, UGT2B7, UNC93A,
VIL1, ZG16
